Organism: Homo sapiens
Source: DGIdb

Targets (14):
- ALDH1A1 (aldehyde dehydrogenase 1 family member A1): DTC
- BAZ2B (bromodomain adjacent to zinc finger domain 2B): DTC
- GMNN (geminin DNA replication inhibitor): DTC
- KDM4A (lysine demethylase 4A): DTC
- MAPT (microtubule associated protein tau): DTC
- PLK1 (polo like kinase 1): DTC
- POLB (DNA polymerase beta): DTC
- POLH (DNA polymerase eta): DTC
- POLI (DNA polymerase iota): DTC
- PTPN11 (protein tyrosine phosphatase non-receptor type 11): DTC
- RAPGEF3 (Rap guanine nucleotide exchange factor 3): DTC
- SMAD3 (SMAD family member 3): DTC
- USP1 (ubiquitin specific peptidase 1): DTC
- VDR (vitamin D receptor): DTC

Compound: CRYPTOTANSHINONE
